# rough endoplasmic reticulum lumen (GO:0048237)

Organism: Mus musculus
Source: miEAA, GO Annotations indirect mature

microRNAs (1):
- mmu-miR-105
